2 iron, 2 sulfur cluster binding
Homo sapiens, Gene Ontology annotations

Binding to a 2 iron, 2 sulfur (2Fe-2S) cluster; this cluster consists of two iron atoms, with two inorganic sulfur atoms found between the irons and acting as bridging ligands.

Identifier: GO:0051537
Synonyms: 2 Fe 2 S cluster binding; 2 iron, 2 sulphur cluster binding; 2Fe-2S cluster binding; diiron disulfide cluster binding; diiron disulphide cluster binding; iron-sulfur cluster 2Fe-2S binding
Parent terms: is a iron-sulfur cluster binding
Aspect: molecular function
Evidence codes: IBA biological aspect of ancestor; IDA direct assay; IEA electronic annotation; ISS sequence or structural similarity

Genes annotated directly (16):
- AOX1 (aldehyde oxidase 1): enables, IDA PMID:26322824; IDA PMID:26842593; IEA
- CIAPIN1 (cytokine induced apoptosis inhibitor 1): enables, IDA PMID:27519415; IEA
- CISD1 (CDGSH iron sulfur domain 1): enables, IDA PMID:17766439; IDA PMID:17766440; IDA PMID:17905743; IDA PMID:21788481; 3 more
- CISD2 (CDGSH iron sulfur domain 2): enables, IDA PMID:19580816; IEA; IBA
- CISD3 (CDGSH iron sulfur domain 3): enables, IDA PMID:29259115; IEA; IBA
- FDX1 (ferredoxin 1): enables, IDA PMID:21636783; IEA
- FXN (frataxin): enables, IDA PMID:12785837; IBA
- GLRX3 (glutaredoxin 3): enables, IDA PMID:32429669
- ISCA1 (iron-sulfur cluster assembly 1): enables, IBA
- ISCA2 (iron-sulfur cluster assembly 2): enables, IBA
- ISCU (iron-sulfur cluster assembly enzyme): enables, IBA
- NFU1 (NFU1 iron-sulfur cluster scaffold): enables, IDA (part of protein maturation) PMID:27538573
- RFESD (Rieske Fe-S domain containing): enables, IEA; IBA
- SDHB (succinate dehydrogenase complex iron sulfur subunit B): enables, IEA; ISS
- SLC25A39 (solute carrier family 25 member 39): enables, IDA PMID:37917749; IDA PMID:38157846
- XDH (xanthine dehydrogenase): enables, IDA PMID:17301077; IEA

Genes annotated directly: enables, IEA (5):
AIFM3, BOLA2, FDX2, UQCRFS1, UQCRFS1P1
